# negative regulation of IRE1-mediated unfolded protein response

Organism: Macaca mulatta
Source: Gene Ontology annotations
Aspect: biological process
Evidence codes: IBA biological aspect of ancestor; IEA electronic annotation

Any process that stops, prevents or reduces the frequency, rate or extent of the IRE1-mediated unfolded protein response.

Genes annotated directly (4):
- UFL1 (UFM1 specific ligase 1): involved in, IEA
- BFAR (bifunctional apoptosis regulator): involved in, IEA
- DDRGK1 (DDRGK domain containing 1): involved in, IEA; IBA
- TMBIM6 (transmembrane BAX inhibitor motif containing 6): involved in, IEA

Identifier: GO:1903895
Synonyms: down regulation of endoplasmic reticulum unfolded protein response; IRE1 signaling; down regulation of IRE1 branch of UPR; down regulation of IRE1-mediated unfolded protein response; down regulation of UPR signaling by IRE1 stress sensor; down-regulation of endoplasmic reticulum unfolded protein response; IRE1 signaling; down-regulation of IRE1 branch of UPR
Parent terms: is a negative regulation of endoplasmic reticulum unfolded protein response; is a regulation of IRE1-mediated unfolded protein response
Regulates: negatively regulates IRE1-mediated unfolded protein response
